Organism: Sus scrofa
Source: Gene Ontology annotations
Aspect: biological process
Evidence codes: ISS sequence or structural similarity

Genes annotated directly (1):
- TIMP1 (TIMP metallopeptidase inhibitor 1): involved in, ISS

Further genes annotated to more specific terms (7):
- AIDA (axin interactor, dorsalization associated)
- ATP5IF1 (ATP synthase inhibitory factor subunit 1)
- ERRFI1 (ERBB receptor feedback inhibitor 1)
- MT3 (metallothionein 3)
- PPIA (peptidylprolyl isomerase A)
- PRKAR2A (protein kinase cAMP-dependent type II regulatory subunit alpha)
- SH3BP4 (SH3 domain binding protein 4)

GO term: negative regulation of catalytic activity
Any process that stops or reduces the activity of an enzyme.
Identifier: GO:0043086
Synonyms: down regulation of enzyme activity; down-regulation of enzyme activity; down-regulation of metalloenzyme activity; downregulation of enzyme activity; negative regulation of enzyme activity
Parent terms: is a negative regulation of molecular function; is a regulation of catalytic activity
Child terms with annotated genes: negative regulation of kinase activity (4); negative regulation of hydrolase activity (3); negative regulation of oxidoreductase activity (1)
